Organism: Danio rerio
Source: FishEnrichr library GO Biological Process 2018
Set type: genes annotated to a Gene Ontology biological process

Genes (51):
bcl11aa, rab18b, shank2b, clp1, amigo1, bcl11ab, scinla, gper1, capn1a, atp1a3a, rtn4b, mvp, toe1, crb2a, tsen54, rtn4a, slc2a2, ctnna2, bsx, acvr1l, tcf7l1b, atp1a3b, tbc1d23, lamb1a, kdm6a,
shank1, kirrel2, slc16a2, shha, fgf8a, adcyap1a, tsc22d3, foxh1, lhx2b, wnt8a, adcyap1b, taok2a, ddc, ackr3b, gli2a, cnnm2b, ndr2, katnb1, ppp4ca, rps15a, cnnm2a, kdm6al, pafah1b3, amigo3, tdgf1,
kctd13

Gene set: brain development (GO:0007420)
